Organism: Homo sapiens
Source: Harmonizome dataset PFOCR Pathway Figure Associations 2024
Set type: pathway
Association: protein-pathway associations extracted from figures in published literature
Measurement: association by literature curation

Genes (8):
TBX3, LGR5, GLUL, SP5, APC, GSK3B, CTNNB1, OAT

Gene list: PMC11201617__F2
Canonical activation of the WNT/Beta-catenin pathway (Pathway Figure Optical Character Recognition, )
Study: PMC11201617
Link: https://pfocr.wikipathways.org/figures/PMC11201617__F2.html
